Organism: Homo sapiens
Source: Rat Genome Database behavior ontology annotations
Evidence codes: ISO sequence orthology

Genes annotated directly (1):
- OPRK1 (opioid receptor kappa 1): ISO PMID:23276674

Behavior: conditioned taste aversion
Identifier: NBO:0000211
Parent terms: is a classical conditioning
